Organism: Rattus norvegicus
Source: Reactome, Enrichment Map gene sets
Note: members projected from human orthologs

Genes (11):
- Aph1a (aph-1A gamma-secretase subunit)
- Erbb4 (erb-b2 receptor tyrosine kinase 4)
- Esr1 (estrogen receptor 1)
- Ncstn (nicastrin)
- Psen1 (presenilin 1)
- Psen2 (presenilin 2)
- Psenen (presenilin enhancer gamma secretase subunit)
- Src (SRC proto-oncogene, non-receptor tyrosine kinase)
- Stat5a (signal transducer and activator of transcription 5A)
- Wwox (WW domain-containing oxidoreductase)
- Yap1 (Yes1 associated transcriptional regulator)

Pathway: Nuclear signaling by ERBB4
Identifier: 10185915
